GO term: USH2 complex
Species: Sus scrofa
Database: Gene Ontology annotations
Description: A protein complex composed of four proteins, loss of which results in Usher Syndrome type 2 (USH2 syndrome), a leading genetic cause of combined hearing and vision loss. This complex is conserved in many species; in mice, it is composed of USH2A, GPR98 (aka ADGRV1), WHRN, and PDZD7.
Identifier: GO:1990696
Synonyms: USH2 quaternary protein complex
Parent terms: is a protein-containing complex
Aspect: cellular component
Evidence codes: IEA electronic annotation

Genes annotated directly (1):
- WHRN (whirlin): part of, IEA
